Organism: Homo sapiens
Source: Enrichr library PFOCR Pathways 2023
Set type: genes read from a pathway figure of a published paper
Resource: https://pfocr.wikipathways.org/

Genes (16):
- AR (androgen receptor)
- BAX (BCL2 associated X, apoptosis regulator)
- EGFR (epidermal growth factor receptor)
- GAPDH (glyceraldehyde-3-phosphate dehydrogenase)
- GAPDH-PS15
- KIT (KIT proto-oncogene, receptor tyrosine kinase)
- LCK (LCK proto-oncogene, Src family tyrosine kinase)
- MET (MET proto-oncogene, receptor tyrosine kinase)
- MSH6 (mutS homolog 6)
- MTOR (mechanistic target of rapamycin kinase)
- NDRG1 (N-myc downstream regulated 1)
- NES (nestin)
- NRG1 (neuregulin 1)
- PDCD4 (programmed cell death 4)
- PTEN (phosphatase and tensin homolog)
- RICTOR (RPTOR independent companion of MTOR complex 2)

Gene set: PMC4120074 F2
Study: PMC4120074
